# nuclear division

Organism: Arabidopsis thaliana
Source: Gene Ontology annotations
Aspect: biological process
Evidence codes: IEA electronic annotation; IMP mutant phenotype

The division of a cell nucleus into two nuclei, with DNA and other nuclear contents distributed between the daughter nuclei.

Genes annotated directly (2):
- PLE (Microtubule associated protein (MAP65/ASE1) family protein): acts upstream of or within, IMP PMID:18263774
- ESP: involved in, IEA

Further genes annotated to more specific terms (159):
HEB2, PHS1, DUO1, UVI4-LIKE, EME1B, AT4G29560, DL1, ATSMC2, GIP2, ATSPO11-1, MPS1, AT4G40040, RCK, PPX2, SMG7, SMC2, AT1G64625, PHIP1, AT1G11060, AT1G60460, AT2G33793, EMB2795, SDS, AT1G20750, MMD1,
AT2G33640, AT5G10400, AT1G33500, AT1G61000, PRD3, AT5G04320, AT5G37478, FBL17, AT2G01990, AT1G48360, AT1G20720, TPX2, AT5G07170, SKP1, AT3G20150, HTR12, ASY2, ATZW10, AT3G56900, MLH3, ZYP1a, AT5G19390, RAD51C, ZYP1b, MUS81,
AT1G75600, ATMND1, KINESIN-12B, FU, MKK6, AT5G50930, AT3G60660, SAR1, TOP3A, AT3G63480, CYCA1;2, AT5G44040, MPK4, ASY1, EME1A, AT1G04030, SCC3, AT5G10980, GCP2, AT4G15890, JASON, AT2G33400, PPX1, TES, RPA70C,
AT1G09200, GSL10, PAKRP1, AT2G30820, AHP2, AT4G14970, AT4G19130, AT5G23610, RFC1, XRCC2, MSH4, AT1G61030, SUN2, EMB2656, MGH3, VAMP721, AT4G34660, MEI1, ATK1, AT2G36200, AT4G40030, RPA1A, GIP1, AT1G18550, MS5,
MOR1, AT1G03290, AT5G12150, REN1, AT5G65740, MSH5, AT5G10390, SUN1, NBS1, MIS12, AT5G65360, CENP-C, RAD51, TUBG1, AT3G44960, HTR11, AT3G27360, SYN1, RAD54, AT5G12910, HEB1, EMB25, AT4G24710, AT1G78790, XRI1,
AT2G28620, ATM, SHOC1, AXR1, MCM8, RBR1, RMI1, AT5G44270, AT5G15510, AT3G60310, AT3G45850, TOPII, AT5G39770, AT3G10440, CTF7, SWI1, HEI10, DMC1, AT4G18490, AtSPO22, UVH1, RHL2, AT2G37420, SMC3, RAD51D,
AT1G13370, AT3G57060, ASY3, AT3G28370, MAD1, PRD1, SPO11-2, AT3G01015, AT1G12790

Identifier: GO:0000280
Parent terms: is a organelle fission
Child terms with annotated genes: meiotic nuclear division (104); mitotic nuclear division (61)
